# GO0051385 response to mineralocorticoid stimulus

Organism: Homo sapiens
Source: miEAA, miRWalk GO mature

microRNAs (21):
- hsa-miR-181c-5p
- hsa-let-7a-5p
- hsa-miR-26a-5p
- hsa-miR-155-5p
- hsa-miR-143-3p
- hsa-miR-622
- hsa-miR-126-3p
- hsa-let-7g-5p
- hsa-miR-193b-3p
- hsa-miR-18a-3p
- hsa-miR-145-5p
- hsa-miR-96-5p
- hsa-miR-19a-3p
- hsa-miR-375-3p
- hsa-miR-19b-3p
- hsa-miR-205-5p
- hsa-miR-217-5p
- hsa-miR-335-5p
- hsa-miR-124-3p
- hsa-miR-18a-5p
- hsa-miR-181a-5p
